Category: Signaling: lipid: phosphatase
Species: Caenorhabditis elegans
Database: WormCat

Genes (15):
ipp-5 mtm-6 plpp-1.1 plpp-1.3 T13C5.6 mtm-1 sac-2 inpp-5K figo-1 mtm-10 plpr-1 plpp-1.2 inpp-4B mtm-3 daf-18
